Basophil, Liver, Liver metastasis
Mus musculus, CellMarker 2.0

Cell Ontology: CL:0000767
Papers: Liver metastasis restrains immunotherapy efficacy via macrophage-mediated T cell elimination. Nature medicine 2021 (PMID 33398162)
Tissue: Liver
Condition: Liver metastasis

Marker genes (2):
- Cdh1 (cadherin 1): experiment (PMID 33398162)
- Mcpt8 (mast cell protease 8): experiment (PMID 33398162)
